MOZ/MORF histone acetyltransferase complex (GO:0070776)
Mus musculus, miEAA, GO Annotations indirect mature

microRNAs (12):
- mmu-miR-1264-3p
- mmu-miR-128-3p
- mmu-miR-129-5p
- mmu-miR-136-5p
- mmu-miR-150-5p
- mmu-miR-190a-5p
- mmu-miR-223-3p
- mmu-miR-340-5p
- mmu-miR-425-5p
- mmu-miR-5127
- mmu-miR-539-5p
- mmu-miR-665-3p
